Gene list: astrocyte cell line
Species: Homo sapiens
Database: Harmonizome dataset TISSUES Text-mining Tissue Protein Expression Evidence Scores
Set type: tissue
Association: protein-tissue associations from automated text-mining of biomedical literature
Measurement: association by text-mining

Genes (64):
TMPRSS5, KANK2, MANF, C3AR1, INPP1, GFPT2, STAU2, NPAS3, ERAP2, P2RX7, CDNF, GLUL, RAB13, ADGRG1, SLC1A3, IL1B, SLC1A2, C5AR1, FAU, AQP4, STAU1, RASD1, PCDH8, CCNT1, GFAP,
ERCC5, KLK6, CHPF, CPN1, SULT1A4, CR2, TIMP4, GDNF, CDK9, DMBT1, SLC7A11, CSTB, NCAN, TGFB1, PLA2G1B, EPO, PLA2G10, BDNF, RARB, CD74, CPA6, LBP, CPE, SOCS2, TNC,
TIMP2, TICAM2, RALA, CPB1, CYP2A6, PLA2G2A, PIDD1, ADAM17, AQP3, TH, CXCL10, HMOX1, PI3, FN1
